Organism: Homo sapiens
Source: Enrichr library Azimuth 2023
Set type: marker genes of a cell type
Resource: https://azimuth.hubmapconsortium.org/

Genes (9):
HLA-DPB1 HLA-DRA HLA-DQA1 RAB31 EREG MXD1 GPR183 CSF2RA PLAUR

Gene list: Lung v1-L2-EREG+ Dendritic
